Curated Gene Ontology annotations of one organism
Evidence codes: ISS sequence or structural similarity

removal of superoxide radicals (biological process, GO:0019430)
- MB (Myoglobin): involved in, ISS

nitrite reductase activity (molecular function, GO:0098809)
- MB: enables, ISS

oxygen carrier activity (molecular function, GO:0005344)
- MB: enables, ISS

peroxidase activity (molecular function, GO:0004601)
- MB: enables, ISS

sarcoplasm (cellular component, GO:0016528)
- MB: located in, ISS

Organism: Proechimys guairae
